# SCGB3A2

Organism: Homo sapiens
Source: miEAA, NPInter mature

microRNAs (5):
hsa-miR-1197 hsa-miR-208a-3p hsa-miR-208b-3p hsa-miR-499a-3p hsa-miR-665
